severe pre-eclampsia
Xenopus tropicalis, Alliance of Genome Resources disease annotations

A pre-eclampsia that has symptom at least one of the following: SBP of 160mm HG or higher or DPB of 110mm HG or higher on 2 occasions at least 6 hours apart, proteinuria more than 5g in a 24-hour collection, pulmonary edema or cyanosis, oliguria, persistent headaches, epigastric pain and/or impaired liver function, thrombocytopenia, oligohydramnios, decreased fetal growth or placental abruption.

Identifier: DOID:13129
Synonyms: antepartum severe pre-eclampsia; postpartum severe pre-eclampsia; severe preeclampsia; severe pre-eclampsia, with delivery
Parent terms: is a pre-eclampsia
Child terms with annotated genes: HELLP syndrome (5)
Evidence codes: IEA electronic annotation

Associated genes (7):
- acvr1 (activin A receptor type 1): marker via orthology, IEA based on ACVR1 (Hsa)
- lnpep (leucyl/cystinyl aminopeptidase): marker via orthology, IEA based on LNPEP (Hsa)
- rbp4 (retinol binding protein 4): marker via orthology, IEA based on RBP4 (Hsa)
- gpx3 (glutathione peroxidase 3): marker via orthology, IEA based on GPX3 (Hsa)
- apex1 (APEX nuclease (multifunctional DNA repair enzyme) 1): implicated via orthology, IEA based on APEX1 (Hsa)
- erap1 (endoplasmic reticulum aminopeptidase 1): marker via orthology, IEA based on ERAP1 (Hsa)
- col4a2 (collagen, type IV, alpha 2): marker via orthology, IEA based on COL4A2 (Hsa)

Further genes annotated to more specific terms (5):
adamts13, cd40lg, erbb2, fas, faslg
